GO0048013 ephrin receptor signaling pathway
Homo sapiens, miEAA, miRWalk GO mature

microRNAs (57):
- hsa-miR-218-5p
- hsa-miR-103a-3p
- hsa-let-7e-5p
- hsa-miR-26b-5p
- hsa-miR-15b-5p
- hsa-miR-23a-3p
- hsa-miR-183-5p
- hsa-miR-106b-3p
- hsa-miR-455-3p
- hsa-miR-320a-3p
- hsa-miR-132-3p
- hsa-miR-210-3p
- hsa-miR-193a-3p
- hsa-let-7b-5p
- hsa-miR-9-5p
- hsa-miR-940
- hsa-miR-1260b
- hsa-miR-124-3p
- hsa-miR-196b-5p
- hsa-miR-615-3p
- hsa-miR-93-3p
- hsa-miR-125b-5p
- hsa-miR-126-3p
- hsa-miR-10a-5p
- hsa-miR-1301-3p
- hsa-mir-877
- hsa-miR-31-5p
- hsa-miR-335-5p
- hsa-miR-130b-5p
- hsa-miR-96-5p
- hsa-miR-489-3p
- hsa-miR-196a-5p
- hsa-miR-484
- hsa-miR-129-1-3p
- hsa-miR-16-5p
- hsa-miR-375-3p
- hsa-miR-92a-3p
- hsa-miR-125a-5p
- hsa-miR-181a-5p
- hsa-miR-331-3p
- hsa-miR-222-3p
- hsa-miR-140-3p
- hsa-miR-193b-3p
- hsa-miR-192-5p
- hsa-miR-93-5p
- hsa-miR-221-3p
- hsa-miR-138-5p
- hsa-miR-21-5p
- hsa-miR-215-5p
- hsa-miR-7-5p
- hsa-miR-758-3p
- hsa-miR-204-5p
- hsa-let-7c-5p
- hsa-miR-769-3p
- hsa-miR-744-5p
- hsa-miR-34a-5p
- hsa-miR-20b-5p
